Zellweger Spectrum
Homo sapiens, DisGeNET, all sources

UMLS: C3658299
Class: Disease or Syndrome

Score 0.3 or more (13):
- PEX16 (peroxisomal biogenesis factor 16)
- PEX1 (peroxisomal biogenesis factor 1)
- PEX6 (peroxisomal biogenesis factor 6)
- PEX13 (peroxisomal biogenesis factor 13)
- PEX10 (peroxisomal biogenesis factor 10)
- PEX12 (peroxisomal biogenesis factor 12)
- ABCD3 (ATP binding cassette subfamily D member 3)
- PEX2 (peroxisomal biogenesis factor 2)
- PEX26 (peroxisomal biogenesis factor 26)
- HSD17B4 (hydroxysteroid 17-beta dehydrogenase 4)
- PEX14 (peroxisomal biogenesis factor 14)
- PEX19 (peroxisomal biogenesis factor 19)
- PEX3 (peroxisomal biogenesis factor 3)

Score 0.1 to 0.3 (1):
PHEX

Score below 0.1, mostly text-mined (7):
PEX5, ACAA1, GPT, PEX7, LITAF, PEX5L, TYSND1
